Organism: Mus musculus
Source: miEAA, miRTarBase mature

microRNAs (27):
mmu-miR-466d-5p mmu-miR-329-3p mmu-miR-466e-5p mmu-miR-466l-5p mmu-miR-696 mmu-miR-669m-5p mmu-miR-466h-5p mmu-miR-297a-5p mmu-miR-19b-3p mmu-miR-297c-5p mmu-miR-1198-5p mmu-miR-466j mmu-miR-466k mmu-miR-362-3p mmu-miR-466a-5p mmu-miR-466n-5p mmu-miR-466m-5p mmu-miR-19a-3p mmu-miR-511-3p mmu-miR-466f-3p mmu-miR-466f mmu-miR-466i-5p mmu-miR-375-3p mmu-miR-466p-5p mmu-miR-30e-5p
mmu-miR-1187 mmu-miR-297b-5p

microRNA set: Akap2
